regulation of protein K48-linked ubiquitination
Bos taurus, Gene Ontology annotations

Any process that modulates the rate, frequency or extent of protein K-48-linked ubiquitination, a protein ubiquitination process in which a polymer of ubiquitin, formed by linkages between lysine residues at position 48 of the ubiquitin monomers, is added to a protein. K48-linked ubiquitination targets the substrate protein for degradation.

Identifier: GO:0061945
Parent terms: is a regulation of protein polyubiquitination
Regulates: regulates protein K48-linked ubiquitination
Child terms with annotated genes: negative regulation of protein K48-linked ubiquitination (1); positive regulation of protein K48-linked ubiquitination (1)
Aspect: biological process
Evidence codes: IEA electronic annotation

Genes annotated directly (1):
- TCF25 (transcription factor 25): involved in, IEA

Further genes annotated to more specific terms (2):
- PPIA (peptidylprolyl isomerase A)
- GABARAP (GABA type A receptor-associated protein)
